Disease: distal arthrogryposis type 7
Species: Xenopus tropicalis
Database: Alliance of Genome Resources disease annotations
Description: A distal arthrogryposis characterized by inability to open the mouth fully and pseudocamptodactyly that has material basis in heterozygous mutation in the MYH8 gene on chromosome 17p13.1.
Identifier: DOID:0111603
Synonyms: DA7; Dutch-Kentucky syndrome; Hecht-Beals syndrome; Hecht Syndrome; inability to completely open mouth and short finger-flexor tendons; trismus-pseudocamptodactyly
Parent terms: is a distal arthrogryposis; is a autosomal dominant disease; is a syndrome; is a Trismus; is a Multiple Abnormalities
Evidence codes: IEA electronic annotation

Associated genes (1):
- myh3 (myosin, heavy chain 3, skeletal muscle, embryonic): implicated via orthology, IEA based on MYH8 (Hsa)
